Organism: Homo sapiens
Source: miEAA, NPInter precursor

microRNAs (2):
- hsa-mir-107
- hsa-mir-6838

microRNA set: NONHSAG053219
